Organism: Candidozyma auris
Source: Gene Ontology annotations
Aspect: molecular function
Evidence codes: IEA electronic annotation

Genes annotated directly: enables, IEA (6):
CJI97_001305 CJI97_001631 CJI97_002144 CJI97_003356 CJI97_005198 CJI97_005533

GO term: phosphorelay response regulator activity
Responds to a phosphorelay sensor to initiate a change in cell state or activity. The activity of the response regulator is regulated by transfer of a phosphate from a histidine residue in the sensor, to an aspartate residue in the response regulator. Many but not all response regulators act as transcriptional regulators to elicit a response.
Identifier: GO:0000156
Parent terms: is a molecular transducer activity
